Organism: Schizosaccharomyces pombe
Source: PomBase single-locus phenotype annotations

Genes whose perturbation gives this phenotype (2):
- alp14 (microtubule polymerase alp14): alp14-1270 (unknown, Not assayed or wild type, microscopy) PMID:11432827
- rho1 (Rho family GTPase Rho1): rho1-G15V (amino_acid_mutation, Overexpression, microscopy) PMID:9372443

Phenotype: short misoriented interphase microtubules
A physical cellular phenotype observed in the vegetative growth phase of the life cycle in which cells form cytoplasmic microtubules that are shorter than normal and have abnormal orientation. The normal orientation is parallel to the long axis of the cell.
Identifier: FYPO:0006196
Synonyms: short misoriented cytoplasmic microtubules during mitotic interphase; short misoriented interphase cytoplasmic microtubules; short misoriented interphase microtubules during vegetative growth
Parent terms: is a abnormal microtubule cytoskeleton morphology during vegetative growth
